Set: GULP1
Species: Homo sapiens
Database: Harmonizome dataset Pathway Commons Protein-Protein Interactions
Description: GULP, engulfment adaptor PTB domain containing 1. The protein encoded by this gene is an adapter protein necessary for the engulfment of apoptotic cells by phagocytes. Several transcript variants, some protein coding and some thought not to be protein coding, have been found for this gene. [provided by RefSeq, Nov 2011] (NCBI Entrez Gene Database, 51454)
Link: http://www.ncbi.nlm.nih.gov/gene/51454
Set type: interacting protein
Association: protein-protein associations from low-throughput or high-throughput protein-protein interaction data
Measurement: association by data aggregation

Genes (706):
NUP107, SRSF2, SMARCA5, MAP2K4, EIF4A3, PNN, MAGED2, AP1B1, GTF3C1, CHERP, RBMX, CDK3, TPR, CDC27, CPSF7, KHDRBS1, RFX1, SNRNP40, EPB41L3, ACTL6A, NSF, NUCLEOLIN, DYNC1LI2, HNRNPD, SIN3A,
CNOT1, EIF3B, AFG2B, CLINT1, EDC4, SPTBN1, HSPA12A, CDC73, SRP19, SSUH2, SNRNP70, ZBTB7C, ILF3, RFC5, SMARCD1, PRPF6, YEATS4, SNX12, CHD7, GMPS, CHD3, HNRNPA1, NUP153, NACC1, EPS8L2,
TCP1, PARP1, MYO15B, CWC15, USO1, LRP1, SPTAN1, DIAPH3, PFKP, RPS6KA4, LUC7L2, NUF2, CTTN, INTS12, GSPT1, NIPBL, MTA2, NSUN5, ELAVL1, CHD8, SCAF8, HBS1L, TLN1, HNRNPH1, PTBP1,
HIRA, ITGB7, PKN2, DSP, EWSR1, CPSF2, SUGT1, SRSF6, DOCK8, SEC23A, DIAPH1, CNOT12, IPO7, COPB1, HNRNPAB, EIF3H, MAP2K7, SYMPK, GNB3, COPS6, KMT2D, HLTF, YBX3, SEH1L, DDX17,
CPNE3, RPL4, PRPF19, RAE1, SHOC2, MELK, NAT10, ETV6, CAND1, EIF2S2, ERAL1, EIF2S3, NRG1, SRP72, PLK1, PSMC3, WRNIP1, CSTF3, SRSF1, POLR3E, STK24, TRUB1, POLR1C, TMOD3, RPL24,
RALY, RPS19, TRRAP, CDC23, SRP54, NUP93, HNRNPU, PSMC5, PTBP2, BAZ1A, ENAH, CPSF3, ATR, IK, ERCC6L, IPO5, STAG1, THAP1, TUBB3, THRAP3, NCOR1, CCT4, ANXA7, NR2F6, TRMT1L,
TSG101, KTI12, LRWD1, RPL12, SENP3, SNW1, YLPM1, POLR2A, UBA5, TUBB1, INTS13, CCT6A, RANBP2, TUBB, SHROOM3, EXOC5, BUB3, ARFIP1, SF3A2, ARCN1, BCL7C, MED16, UBE2S, RPL36, RING1,
GPS2, CCNB1, PCBP1, TUBA1C, RTCB, RPL7A, SNUPN, POLR2E, RBM7, NCAPD2, BZW1, PDCD6IP, TNFAIP2, ARHGEF2, MORF4L2, PARVB, VIM, KIF21A, RBBP5, ATRX, UNC45A, CDK1, RBM4, SMARCAD1, SEC24C,
GOLGB1, NUP37, SFI1, RBM17, BZW2, VPS51, VPS36, RPL23A, SMC2, NUDC, SEPTIN9, BRD2, SRSF5, HAUS7, UBC, ELF2, SMARCA2, LENG9, DDX5, CREB3L2, PURA, SCRIB, MATR3, IQGAP1, PSMD11,
DNM2, ARF4, PARVA, TUFM, HNRNPK, KIF2C, EIF3G, TAF5L, BRD4, PSMC1, EXOC3, MPP2, DRG1, RPL19, PBRM1, CDC5L, NF1, SMCHD1, GTPBP4, FASN, SNRPA, SEPTIN7, PUM2, ARFGEF2, PUF60,
BUB1B, EPPK1, PPP2R1B, PLRG1, HSP90AA1, DCTN2, SYNCRIP, BLM, FAF1, ZNF638, GTF3C2, DMAP1, TOX4, SRRM2, SRP68, DHX9, SRSF11, LMNA, EEF1A1, TUBG1, PSMD1, INTS6, KIF4A, MED4, THOC2,
ACIN1, SNRPB2, BABAM1, RNF130, EFTUD2, CLP1, SUPV3L1, USP39, PRKDC, DNAJC13, USP24, TAF9, COPB2, NR2C2, AURKB, YY1, SQSTM1, LMO7, DYNC1LI1, NCAPG, EIF4G2, CARD10, TUBA4A, ACTB, TUBGCP3,
KIFBP, EHMT1, NUDT21, RXRB, PRP4K, RAD18, MRE11, XPO6, CDC20, CHEK1, SF3A3, CUL1, MTA3, HDAC2, VPS33A, DDX39A, RFX5, YWHAE, CNOT3, TUBB4B, RNF32-DT, WDR33, RNF2, TRIM28, DYNC1H1,
EIF4A2, TMPO, FYTTD1, SMARCC1, PABPC1, MTREX, PRKAG1, LRRC1, HNRNPA2B1, DOCK1, SMARCC2, KPNA1, AURKA, CNOT10, CSE1L, HDAC1, KIF27, KNL1, SEC31B, U2SURP, MED12L, PPP2R1A, ACTR1A, DDX3X, WAPL,
CCT5, ROCK2, PWP1, CCT8, RPL13, DOCK2, UPF2, AKAP8, AP3B1, RPS18, U2AF2, SF3B2, SF3B4, CDKN2AIP, HNRNPM, NONO, HIP1R, XRN2, PELP1, SF3A1, NCAPH, STAT3, RAD21, EHD4, EHD1,
SMN2, SRSF3, PSMC4, MBD3, CAPZA1, EXOC2, CDC16, NBN, ARGLU1, GTF2I, RBM45, XPO5, PFKM, SNAPC4, DDX23, BCLAF1, TPX2, BRD8, VRK1, DOCK5, PPM1D, MACF1, PSMD13, DDX21, NPM1,
KANSL1, ABCF1, APBB1IP, HDLBP, SNX2, LRRC40, PKP3, YTHDC2, ILF2, DPF2, DDX46, MSH6, RFC4, SNRPA1, NDC80, EIF4A1, OXSR1, TAOK1, CCNT1, SNRNP200, SCYL2, GCN1, PUM1, INTS8, ITGB1,
USP48, FHOD1, RPS3, PTBP3, EBNA1BP2, RIF1, HELLS, TIAL1, RPL22, DDB1, MLH1, ARAP1, CSK, CDK12, RANGAP1, AFG2A, EXOC4, KPNA2, UPF1, MYH9, FANCD2, VASP, SETX, GATAD2A, ANLN,
EXOC1, ARHGEF1, HNRNPA3, AHNAK, HIC2, RCOR1, RUVBL1, ITGB3, CPSF1, ANAPC7, COPS3, UBE2Q1, RPS14, EIF5B, CKAP5, TUBA3E, RBBP4, MORF4L1, EIF2D, PPP1CA, RFC2, WIZ, PAXIP1, ARF6, PCF11,
ZNF326, HSPB1, RPL3, RPS6KB2, PARP4, GTF3C4, EXOSC6, SMC3, SRSF4, FEN1, KPNB1, NELFB, SHC1, SF3B1, TLN2, PHGDH, SART1, DHX15, UCHL5, SMARCE1, TUBGCP4, SNRPD3, ANAPC1, PELO, ADNP,
TAF12, NFKB2, HUWE1, RBM14, UBE2N, PLEC, CHD4, EPS8, NIBAN2, DDX1, ITGB2, VPS33B, DNM1L, BTAF1, CPSF4, LAS1L, G3BP2, HSPA6, TWF1, GEMIN6, TAF15, RBBP7, SMC1A, PSMC2, XRCC6,
RNF17, TBL1XR1, ATM, HSPD1, HNRNPF, TRIP13, RPL8, BRD7, CCT7, ARID1A, PSMD3, SNRPE, LIMS1, NR2F2, NUP155, PRPF8, GTF3C5, MAP2K3, FUBP1, MDN1, GTF3C3, COPS5, SPEN, ANXA11, SRSF7,
BID, INTS3, ORC2, PRPF40A, SEC23B, TRIM21, SNRPD1, NOLC1, UMPS, METTL13, ARF5, NELFCD, HNRNPA0, MAP2K2, U2AF1, ZC3HC1, ABCF3, RPL31, PIK3R4, PRPF3, RAD50, COPG1, HSPA8, SF3B3, RPLP0,
DDX19A, KDM1A, PAK4, STAB1, FIP1L1, UBN1, SND1, DDX39B, PSMC6, GATAD2B, ACTR2, UBL4A, UBE2M, MVP, TUBGCP2, TANC2, BUB1, LRRC47, RBM39, RPS13, INTS1, WDR18, EIF3L, PABPN1, SRRM1,
EIF3E, TARDBP, HSP90AB1, NFIC, PICALM, CHD1L, DIDO1, RIOK1, FERMT1, DNAJA1, MAGEE2, EIF2B4, ANAPC2, CLASP1, IPO9, MYBBP1A, GEMIN4, FANCI, BRIX1, LDLRAP1, ELP1, NCOR2, DDX6, EIF3I, DDX41,
POLE, SMARCB1, ECT2, CDK9, COPG2, ITPK1, PCNT, CCT2, DDX42, MED12, DDX47, ORC3, RBM10, PSMD12, SUPT16H, ILK, FUS, EXOSC10, RFC3, THOC1, CTNND1, DHX8, CTNNA1, PCBP2, CCT3,
GNA14, MLKL, STAG2, MAD1L1, RACGAP1, SMC4, TNPO1, PSMD2, DCTN1, GNAS, RUVBL2, TRIP12, API5, PDLIM7, KIF11, SREK1, RBM15, POLD1, RAVER1, ERCC1, MSH2, HSP90B1, GTPBP1, HSPA5, MAP7,
SUMO1, POGZ, ETF1, HTATSF1, CAPG, MARK2, GSDME, COPA, PRCC, TTK, PSTPIP2, HNRNPC, EXOC7, OLA1, HNRNPR, EIF2S1, USP10, BCAS2, DTYMK, POLR3D, AQR, GAPDH, PPFIA1, DEPDC7, PAK1,
RPS25, WDR5, TRAP1, EEFSEC, SFPQ, DDX19B
